GOBP_NEGATIVE_REGULATION_OF_DENDRITIC_SPINE_MORPHOGENESIS
Mus musculus, MSigDB 2026.2.Mm, GO biological process

negative regulation of dendritic spine morphogenesis

Exact source: GO:0061002

Members (9):
- Ngef (neuronal guanine nucleotide exchange factor)
- Nlgn3 (neuroligin 3)
- Dnm3 (dynamin 3)
- Ube3a (ubiquitin protein ligase E3A)
- Dtnbp1 (dystrobrevin binding protein 1)
- Efna1 (ephrin A1)
- Grm5 (glutamate receptor, metabotropic 5)
- Nlgn1 (neuroligin 1)
- Pten (phosphatase and tensin homolog)
